Gene set: MLLT6
Species: Homo sapiens
Database: Harmonizome dataset Pathway Commons Protein-Protein Interactions
Description: myeloid/lymphoid or mixed-lineage leukemia (trithorax homolog, Drosophila); translocated to, 6.  (NCBI Entrez Gene Database, 4302)
Link: http://www.ncbi.nlm.nih.gov/gene/4302
Set type: interacting protein
Association: protein-protein associations from low-throughput or high-throughput protein-protein interaction data
Measurement: association by data aggregation

Genes (16):
- SKP1 (S-phase kinase associated protein 1)
- MLLT3 (MLLT3 super elongation complex subunit)
- APP (amyloid beta precursor protein)
- ELAVL1 (ELAV like RNA binding protein 1)
- CUL3 (cullin 3)
- CEBPE (CCAAT enhancer binding protein epsilon)
- IKBKG (inhibitor of nuclear factor kappa B kinase regulatory subunit gamma)
- MLLT1 (MLLT1 super elongation complex subunit)
- MED15 (mediator complex subunit 15)
- DOT1L (DOT1 like histone lysine methyltransferase)
- MLLT10 (MLLT10 histone lysine methyltransferase DOT1L cofactor)
- UBE2G2 (ubiquitin conjugating enzyme E2 G2)
- CASK (calcium/calmodulin dependent serine protein kinase)
- UBQLN4 (ubiquilin 4)
- TRRAP (transformation/transcription domain associated protein)
- CEBPG (CCAAT enhancer binding protein gamma)
